GO term: xenobiotic metabolic process
Species: Homo sapiens
Database: Gene Ontology annotations
Description: The chemical reactions and pathways involving a xenobiotic compound, a compound foreign to the organism exposed to it. It may be synthesized by another organism (like ampicilin) or it can be a synthetic chemical.
Identifier: GO:0006805
Synonyms: xenobiotic metabolism
Parent terms: is a metabolic process; part of cellular response to xenobiotic stimulus
Child terms with annotated genes: insecticide metabolic process (1); arsonoacetate metabolic process (2); nitroglycerin metabolic process (1); propylene metabolic process (1); xenobiotic catabolic process (32); halogenated hydrocarbon metabolic process (1)
Aspect: biological process
Evidence codes: IBA biological aspect of ancestor; IC inferred by curator; IDA direct assay; IEA electronic annotation; IKR key residues; IMP mutant phenotype; ISS sequence or structural similarity; NAS non-traceable author statement; TAS traceable author statement

Genes annotated directly (69):
- CYP4F12 (cytochrome P450 family 4 subfamily F member 12): involved in, ISS
- ABCB11 (ATP binding cassette subfamily B member 11): involved in, IMP PMID:18245269; ISS
- MIR378A (microRNA 378a): acts upstream of negative effect, IDA PMID:19945440
- CYP1A1 (cytochrome P450 family 1 subfamily A member 1): involved in, IDA PMID:19219744
- S100A12 (S100 calcium binding protein A12): involved in, IDA PMID:11522286
- VKORC1 (vitamin K epoxide reductase complex subunit 1): involved in, IMP (has input warfarin) PMID:21127708
- CYP3A4 (cytochrome P450 family 3 subfamily A member 4): involved in, IDA PMID:19219744; IDA PMID:19651758; TAS
- RORA (RAR related orphan receptor A): involved in, ISS; IEA
- FMO2 (flavin containing dimethylaniline monoxygenase 2): involved in, IDA PMID:11744609; IBA
- CYB5B (cytochrome b5 type B): involved in, ISS
- CAD (carbamoyl-phosphate synthetase 2, aspartate transcarbamylase, and dihydroorotase): involved in, IEA
- UGT1A9 (UDP glucuronosyltransferase family 1 member A9): involved in, IDA PMID:1910331; IDA PMID:20056724; TAS; IEA
- BPHL (biphenyl hydrolase like): involved in, IDA PMID:32196348; TAS
- CYP2F1 (cytochrome P450 family 2 subfamily F member 1): involved in, TAS; IBA
- CYP1A2 (cytochrome P450 family 1 subfamily A member 2): involved in, IDA (has input domperidone) PMID:15327587; IDA PMID:19219744; IDA (has input phenacetin) PMID:19651758; TAS
- UGT2A3 (UDP glucuronosyltransferase family 2 member A3): involved in, IDA (occurs in liver; occurs in small intestine) PMID:19858781
- NQO1 (NAD(P)H quinone dehydrogenase 1): involved in, TAS PMID:10393963
- CYP2C19 (cytochrome P450 family 2 subfamily C member 19): involved in, IDA PMID:19219744; IDA (has input CHEBI:179062) PMID:19651758; TAS; IEA
- GSTP1 (glutathione S-transferase pi 1): involved in, IDA PMID:1540159
- AADAC (arylacetamide deacetylase): involved in, IDA PMID:27422753; TAS
- NR1I2 (nuclear receptor subfamily 1 group I member 2): involved in, IDA PMID:12578355
- AKR1C1 (aldo-keto reductase family 1 member C1): involved in, NAS PMID:8486699; TAS
- CYP4F2 (cytochrome P450 family 4 subfamily F member 2): involved in, IMP (has input warfarin) PMID:21084764; IMP (has input warfarin) PMID:21127708
- CYP2J2 (cytochrome P450 family 2 subfamily J member 2): involved in, TAS PMID:11901223; IBA
- UGT1A7 (UDP glucuronosyltransferase family 1 member A7): involved in, IC PMID:19996319; IDA PMID:20056724; IDA (has input camptothecin) PMID:20610558; IEA
- CYP2D6 (cytochrome P450 family 2 subfamily D member 6 (gene/pseudogene)): involved in, IMP PMID:18356043; IDA PMID:19219744; TAS PMID:19438707; IDA (has input dextromethorphan) PMID:19651758; 2 more
- UGT2B4 (UDP glucuronosyltransferase family 2 member B4): involved in, IDA PMID:20056724
- UGT2B15 (UDP glucuronosyltransferase family 2 member B15): involved in, IDA PMID:20056724; TAS PMID:7835232; TAS
- HNF4A (hepatocyte nuclear factor 4 alpha): acts upstream of positive effect, IMP PMID:17827783
- UGT1A10 (UDP glucuronosyltransferase family 1 member A10): involved in, IDA PMID:20056724; TAS; IEA
- CYP46A1 (cytochrome P450 family 46 subfamily A member 1): involved in, IDA PMID:20667828
- SULT1C4 (sulfotransferase family 1C member 4): involved in, IDA PMID:20056724; IDA PMID:26948952
- SULT2A1 (sulfotransferase family 2A member 1): involved in, IDA PMID:7854148
- GUK1 (guanylate kinase 1): involved in, IDA PMID:6306664; TAS
- AHR (aryl hydrocarbon receptor): involved in, TAS PMID:19538249; TAS; IEA
- CBR1 (carbonyl reductase 1): involved in, IDA PMID:18449627
- CYP2D7 (cytochrome P450 family 2 subfamily D member 7 (gene/pseudogene)): involved in, IDA PMID:15051713; IBA
- MIR27B (microRNA 27b): acts upstream of, NAS PMID:16982751
- UGT2B11 (UDP glucuronosyltransferase family 2 member B11): involved in, IDA PMID:8333863
- UGT1A8 (UDP glucuronosyltransferase family 1 member A8): involved in, IDA PMID:20056724; IDA (has input mycophenolic acid) PMID:20610558; IEA
- ABHD10 (abhydrolase domain containing 10, depalmitoylase): involved in, IDA (has input mycophenolic acid; occurs in liver) PMID:22294686
- GSTA4 (glutathione S-transferase alpha 4): involved in, IDA PMID:10329152; IBA
- UGT2B7 (UDP glucuronosyltransferase family 2 member B7): involved in, IDA PMID:20056724; TAS
- SULT1A3 (sulfotransferase family 1A member 3): involved in, IDA PMID:20056724
- CYP26B1 (cytochrome P450 family 26 subfamily B member 1): involved in, IDA PMID:26937021
- GSTO2 (glutathione S-transferase omega 2): involved in, IDA PMID:15970797
- TPMT (thiopurine S-methyltransferase): involved in, IDA PMID:18484748; IDA PMID:657528; TAS
- CYP4B1 (cytochrome P450 family 4 subfamily B member 1): involved in, ISS; IEA
- UGT1A1 (UDP glucuronosyltransferase family 1 member A1): involved in, IC PMID:19996319; IDA PMID:20056724; TAS
- RBBP9 (RB binding protein 9, serine hydrolase): involved in, IDA PMID:32196348
- SULT1A2 (sulfotransferase family 1A member 2): involved in, IDA PMID:20056724; IDA PMID:20417180
- CYP2B6 (cytochrome P450 family 2 subfamily B member 6): involved in, IMP PMID:18356043; IDA (has input bupropion) PMID:19651758; IDA PMID:20061448; TAS; 1 more
- CYP2C9 (cytochrome P450 family 2 subfamily C member 9): involved in, IDA PMID:19219744; IDA (has input diclofenac; has input tolbutamide) PMID:19651758; IMP (has input warfarin) PMID:21127708; TAS; 1 more
- AOX1 (aldehyde oxidase 1): involved in, IDA PMID:20444863; IDA PMID:22031625; IDA PMID:22279051; IDA PMID:22522748; 6 more
- CYP26A1 (cytochrome P450 family 26 subfamily A member 1): involved in, IDA PMID:26937021
- CYP2W1 (cytochrome P450 family 2 subfamily W member 1): involved in, IDA PMID:16551781; IBA
- CYP2C8 (cytochrome P450 family 2 subfamily C member 8): involved in, IDA PMID:19651758; IDA (has input paclitaxel) PMID:19651758; TAS; IEA
- SULT1C3 (sulfotransferase family 1C member 3): involved in, IDA PMID:28992322
- SULT1A1 (sulfotransferase family 1A member 1): involved in, IDA PMID:12471039; IDA PMID:20056724
- FMO5 (flavin containing dimethylaniline monoxygenase 5): involved in, IDA PMID:20947616; IDA PMID:28783300
- UGT1A3 (UDP glucuronosyltransferase family 1 member A3): involved in, IDA PMID:20056724; TAS
- UGT2A1 (UDP glucuronosyltransferase family 2 member A1 complex locus): involved in, IDA (occurs in nasal cavity mucosa; part of response to symbiont) PMID:19858781
- CYP2E1 (cytochrome P450 family 2 subfamily E member 1): involved in, IMP PMID:18356043; IDA PMID:19219744; IDA (has input chlorzoxazone) PMID:19651758; TAS; 1 more
- SULT1B1 (sulfotransferase family 1B member 1): involved in, IDA PMID:20056724
- UGT1A6 (UDP glucuronosyltransferase family 1 member A6): involved in, IDA PMID:3141926; TAS; IEA
- CYP2A6 (cytochrome P450 family 2 subfamily A member 6): involved in, IMP PMID:18356043; IDA (has input coumarin) PMID:19651758; IBA
- RORC (RAR related orphan receptor C): involved in, ISS
- UGT2A2 (UDP glucuronosyltransferase family 2 member A2): involved in, IDA (occurs in nasal cavity mucosa; part of response to symbiont) PMID:19858781
- CYP1B1 (cytochrome P450 family 1 subfamily B member 1): involved in, NAS PMID:16982751; IDA PMID:22888116

Genes annotated directly: involved in, TAS; IEA (7):
- ABCC1 (ATP binding cassette subfamily C member 1 (ABCC1 blood group))
- ABCC2 (ATP binding cassette subfamily C member 2)
- ABCC3 (ATP binding cassette subfamily C member 3)
- AHRR (aryl hydrocarbon receptor repressor)
- ARNT (aryl hydrocarbon receptor nuclear translocator)
- ARNT2 (aryl hydrocarbon receptor nuclear translocator 2)
- CYP2C18 (cytochrome P450 family 2 subfamily C member 18)

Genes annotated directly: involved in, TAS (31):
- CYP3A5 (cytochrome P450 family 3 subfamily A member 5)
- SLCO2B1 (solute carrier organic anion transporter family member 2B1)
- ADA (adenosine deaminase)
- NAT1 (N-acetyltransferase 1)
- ABCC5 (ATP binding cassette subfamily C member 5)
- CBR3 (carbonyl reductase 3)
- CYP3A7 (cytochrome P450 family 3 subfamily A member 7)
- EPHX1 (epoxide hydrolase 1)
- CES3 (carboxylesterase 3)
- GLYAT (glycine-N-acyltransferase)
- SMOX (spermine oxidase)
- ABCB1 (ATP binding cassette subfamily B member 1)
- SLCO1B1 (solute carrier organic anion transporter family member 1B1)
- CES2 (carboxylesterase 2)
- SLC28A3 (solute carrier family 28 member 3)
- ACSM2B (acyl-CoA synthetase medium chain family member 2B)
- ALDH3A1 (aldehyde dehydrogenase 3 family member A1)
- SLCO1A2 (solute carrier organic anion transporter family member 1A2)
- SLC29A3 (solute carrier family 29 member 3)
- NAT2 (N-acetyltransferase 2)
- SLC22A7 (solute carrier family 22 member 7)
- SLC28A2 (solute carrier family 28 member 2)
- SLCO1B3 (solute carrier organic anion transporter family member 1B3)
- ACSM1 (acyl-CoA synthetase medium chain family member 1)
- BCHE (butyrylcholinesterase)
- UGT2B17 (UDP glucuronosyltransferase family 2 member B17)
- ABCC4 (ATP binding cassette subfamily C member 4 (PEL blood group))
- SLC22A1 (solute carrier family 22 member 1)
- AOC2 (amine oxidase copper containing 2)
- CMBL (carboxymethylenebutenolidase homolog)
- SLC29A1 (solute carrier family 29 member 1 (Augustine blood group))

Genes annotated directly: involved in, IBA (10):
- CYP2A13 (cytochrome P450 family 2 subfamily A member 13)
- CYP2A7 (cytochrome P450 family 2 subfamily A member 7)
- CYP2R1 (cytochrome P450 family 2 subfamily R member 1)
- CYP2S1 (cytochrome P450 family 2 subfamily S member 1)
- CYP2U1 (cytochrome P450 family 2 subfamily U member 1)
- FMO4 (flavin containing dimethylaniline monoxygenase 4)
- GSTA1 (glutathione S-transferase alpha 1)
- GSTA2 (glutathione S-transferase alpha 2)
- GSTA3 (glutathione S-transferase alpha 3)
- GSTA5 (glutathione S-transferase alpha 5)

Shown not to apply (9):
- CYP2D7 : involved in, IDA PMID:18838503
- UGT1A6 : involved in, IKR PMID:20610558
- UGT1A9 : involved in, IDA PMID:20610558
- UGT1A10 : involved in, IKR PMID:20610558
- UGT1A1 : involved in, IKR PMID:20610558
- UGT1A8 : involved in, IDA PMID:20610558
- UGT1A4 (UDP glucuronosyltransferase family 1 member A4)
- UGT1A7 : involved in, IDA PMID:20610558
- UGT1A3 : involved in, IKR PMID:20610558

Further genes annotated to more specific terms (19):
ACAA1, ACSL1, ALDH2, AS3MT, CRYZ, DPYD, GRIN1, GSTM1, GSTM2, GSTM3, GSTM4, GSTO1, HEMK2, NOS1, NUDT15, PRKCE, UGT1A4, UGT2B10, UPP2
